# tear

Organism: Homo sapiens
Source: Harmonizome dataset GeneRIF Biological Term Annotations
Set type: biological term
Association: gene-biological term associations from literature-supported statements describing functions of genes
Measurement: association by literature curation

A drop of clear saline fluid secreted by the lacrimal gland and diffused between the eye and eyelids to moisten the parts and facilitate their motion. (BRENDA Tissue and Enzyme Source Ontology, BTO_0001499)

Genes (32):
- MUC16 (mucin 16, cell surface associated)
- MMP3 (matrix metallopeptidase 3)
- IL33R (interleukin 33 receptor)
- TTR (transthyretin)
- DEFB1 (defensin beta 1)
- MIR762 (microRNA 762)
- LTF (lactotransferrin)
- PRR4 (proline rich 4)
- ENO2 (enolase 2)
- RNASE7 (ribonuclease A family member 7)
- ANKH (ANKH inorganic pyrophosphate transport regulator)
- MMP9 (matrix metallopeptidase 9)
- MUC5AC (mucin 5AC, oligomeric mucus/gel-forming)
- CYP1A2 (cytochrome P450 family 1 subfamily A member 2)
- IL6 (interleukin 6)
- LACRT (lacritin)
- S100A7 (S100 calcium binding protein A7)
- ALPL (alkaline phosphatase, biomineralization associated)
- MMP1 (matrix metallopeptidase 1)
- LCN1 (lipocalin 1)
- PLTP (phospholipid transfer protein)
- CTSS (cathepsin S)
- IFNG (interferon gamma)
- LMBR1L (limb development membrane protein 1 like)
- CCL4 (C-C motif chemokine ligand 4)
- DMBT1 (deleted in malignant brain tumors 1)
- CCL3 (C-C motif chemokine ligand 3)
- SELENOP (selenoprotein P)
- CXCL8 (C-X-C motif chemokine ligand 8)
- NGF (nerve growth factor)
- ADORA2A (adenosine A2a receptor)
- F13B (coagulation factor XIII B chain)
